PMC4172779-13048 2014 87 MOESM1 ESM.pdf-46-ZKSCAN1 ZKSCAN1
Homo sapiens, Enrichr library Rummagene transcription factors

Study: PMC4172779
Set type: gene sets mined from supplementary tables of open-access papers
Resource: https://rummagene.com/

Genes (35):
ALDH5A1, BRPF1, BSND, CSDE1, DAP3, IFRD2, LUZP1, MAPKAPK3, MKRN3, MOGS, NPHS2, PAX8, PCGF2, PRRC2A, RNF103, RNF112, SLC30A1, SLMAP, TRIM25, USP7, VEZF1, ZBTB17, ZFAND5, ZMYM2, ZNF143,
ZNF146, ZNF174, ZNF189, ZNF202, ZNF207, ZNF217, ZNF670, ZNF76, ZP2, ZSCAN26
